Regulon: MYR2 binding targets (part 2 of 2)
Species: Arabidopsis thaliana
Database: Plant Cistrome DAP-seq (O'Malley et al. 2016)
Family: G2like
Product: Homeodomain-like superfamily protein
GEO sample: GSM1925310
Assay: DAP-seq on native, methylated leaf genomic DNA
Peaks: 17043
Target rule: peak summit from 1,000 bp upstream to 200 bp downstream of the gene start

Genes with a peak near their start, continued:
AT4G16580, AT4G16630, AT4G16650, AT4G16670, AT4G16695, AT4G16710, AT4G16745, AT4G16790, AT4G16810, AT4G16850, AT4G17000, AT4G17070, AT4G17180, AT4G17350, AT4G17390, AT4G17410, AT4G17430, AT4G17440, AT4G17483, AT4G17612, AT4G17620, AT4G17670, AT4G17680, AT4G17718, AT4G17720,
AT4G17790, AT4G17850, AT4G17960, AT4G17990, AT4G18080, AT4G18090, AT4G18110, AT4G18150, AT4G18220, AT4G18372, AT4G18375, AT4G18380, AT4G18440, AT4G18460, AT4G18500, AT4G18520, AT4G18530, AT4G18740, AT4G18815, AT4G18840, AT4G18870, AT4G18930, AT4G18950, AT4G18970, AT4G19045,
AT4G19050, AT4G19110, AT4G19112, AT4G19130, AT4G19160, AT4G19191, AT4G19200, AT4G19390, AT4G19400, AT4G19430, AT4G19500, AT4G19520, AT4G19570, AT4G19620, AT4G19750, AT4G19830, AT4G20230, AT4G20290, AT4G20310, AT4G20350, AT4G20362, AT4G20880, AT4G20920, AT4G20980, AT4G21060,
AT4G21110, AT4G21215, AT4G21310, AT4G21366, AT4G21500, AT4G21630, AT4G21870, AT4G21880, AT4G22050, AT4G22060, AT4G22120, AT4G22190, AT4G22250, AT4G22265, AT4G22290, AT4G22440, AT4G22610, AT4G22760, AT4G22840, AT4G22850, AT4G22960, AT4G22990, AT4G23000, AT4G23530, AT4G23740,
AT4G23820, AT4G23885, AT4G23900, AT4G23970, AT4G24015, AT4G24170, AT4G24231, AT4G24430, AT4G24530, AT4G24780, AT4G24950, AT4G25040, AT4G25150, AT4G25160, AT4G25210, AT4G25300, AT4G25315, AT4G25320, AT4G25410, AT4G25610, AT4G25620, AT4G25770, AT4G25830, AT4G25870, AT4G26005,
AT4G26010, AT4G26180, AT4G26210, AT4G26280, AT4G26450, AT4G26620, AT4G26670, AT4G26730, AT4G26790, AT4G26795, AT4G26810, AT4G26820, AT4G26830, AT4G26910, AT4G26940, AT4G26950, AT4G26960, AT4G26980, AT4G27020, AT4G27050, AT4G27090, AT4G27250, AT4G27435, AT4G27530, AT4G27580,
AT4G27640, AT4G27657, AT4G27840, AT4G27850, AT4G27875, AT4G28030, AT4G28230, AT4G28260, AT4G28340, AT4G28350, AT4G28400, AT4G28420, AT4G28430, AT4G28440, AT4G28480, AT4G28703, AT4G29100, AT4G29103, AT4G29200, AT4G29240, AT4G29250, AT4G29310, AT4G29360, AT4G29370, AT4G29390,
AT4G29400, AT4G29490, AT4G29590, AT4G29600, AT4G29790, AT4G29905, AT4G29950, AT4G29970, AT4G30000, AT4G30010, AT4G30020, AT4G30040, AT4G30240, AT4G30260, AT4G30370, AT4G30490, AT4G30500, AT4G30600, AT4G30650, AT4G30740, AT4G30780, AT4G30830, AT4G30940, AT4G30975, AT4G31110,
AT4G31130, AT4G31140, AT4G31240, AT4G31248, AT4G31350, AT4G31440, AT4G31441, AT4G31450, AT4G31520, AT4G31680, AT4G31740, AT4G31760, AT4G31805, AT4G32030, AT4G32080, AT4G32100, AT4G32130, AT4G32265, AT4G32290, AT4G32342, AT4G32350, AT4G32600, AT4G32700, AT4G32785, AT4G32920,
AT4G33130, AT4G33140, AT4G33370, AT4G33490, AT4G33540, AT4G33550, AT4G33560, AT4G33660, AT4G33666, AT4G33720, AT4G33770, AT4G33900, AT4G33905, AT4G33920, AT4G33985, AT4G34090, AT4G34170, AT4G34272, AT4G34310, AT4G34330, AT4G34360, AT4G34400, AT4G34550, AT4G34560, AT4G34630,
AT4G34750, AT4G34810, AT4G34930, AT4G34950, AT4G35080, AT4G35110, AT4G35270, AT4G35410, AT4G35589, AT4G35660, AT4G35690, AT4G35733, AT4G35750, AT4G35870, AT4G35880, AT4G36000, AT4G36032, AT4G36270, AT4G36440, AT4G36520, AT4G36560, AT4G36580, AT4G36590, AT4G36610, AT4G36640,
AT4G36700, AT4G36750, AT4G36791, AT4G36820, AT4G36850, AT4G36945, AT4G37090, AT4G37100, AT4G37170, AT4G37175, AT4G37180, AT4G37190, AT4G37220, AT4G37225, AT4G37230, AT4G37235, AT4G37250, AT4G37380, AT4G37409, AT4G37432, AT4G37480, AT4G37510, AT4G37560, AT4G37608, AT4G37710,
AT4G38060, AT4G38120, AT4G38150, AT4G38340, AT4G38700, AT4G38890, AT4G38900, AT4G38980, AT4G39050, AT4G39110, AT4G39170, AT4G39290, AT4G39530, AT4G39630, AT4G39680, AT4G39745, AT4G39780, AT4G39810, AT4G39880, AT4G39925, AT4G39986, AT4G40045, AT5G01030, AT5G01120, AT5G01130,
AT5G01175, AT5G01210, AT5G01320, AT5G01365, AT5G01542, AT5G01720, AT5G01732, AT5G01750, AT5G02021, AT5G02060, AT5G02080, AT5G02140, AT5G02180, AT5G02220, AT5G02580, AT5G02610, AT5G02740, AT5G02760, AT5G02811, AT5G02890, AT5G02960, AT5G02970, AT5G03030, AT5G03110, AT5G03140,
AT5G03250, AT5G03330, AT5G03380, AT5G03390, AT5G03420, AT5G03435, AT5G03440, AT5G03445, AT5G03480, AT5G03490, AT5G03710, AT5G03995, AT5G04045, AT5G04047, AT5G04050, AT5G04070, AT5G04080, AT5G04090, AT5G04120, AT5G04270, AT5G04347, AT5G04350, AT5G04386, AT5G04670, AT5G04680,
AT5G04690, AT5G04700, AT5G04830, AT5G04840, AT5G04885, AT5G04910, AT5G04920, AT5G04980, AT5G05050, AT5G05070, AT5G05090, AT5G05240, AT5G05330, AT5G05365, AT5G05570, AT5G05750, AT5G05790, AT5G05795, AT5G05820, AT5G05830, AT5G05960, AT5G05985, AT5G06440, AT5G06450, AT5G06560,
AT5G06580, AT5G06630, AT5G06670, AT5G06790, AT5G06800, AT5G06890, AT5G07020, AT5G07090, AT5G07310, AT5G07380, AT5G07420, AT5G07580, AT5G07710, AT5G07730, AT5G07740, AT5G07770, AT5G07980, AT5G08250, AT5G08300, AT5G08350, AT5G08391, AT5G08415, AT5G08500, AT5G08570, AT5G08650,
AT5G08660, AT5G08750, AT5G09240, AT5G09270, AT5G09300, AT5G09345, AT5G09430, AT5G09443, AT5G09450, AT5G09570, AT5G09710, AT5G09711, AT5G09890, AT5G09910, AT5G09995, AT5G10020, AT5G10070, AT5G10210, AT5G10605, AT5G10620, AT5G10690, AT5G10710, AT5G10730, AT5G10745, AT5G10970,
AT5G11020, AT5G11080, AT5G11140, AT5G11220, AT5G11250, AT5G11290, AT5G11400, AT5G11410, AT5G11416, AT5G11480, AT5G11490, AT5G11600, AT5G11620, AT5G11660, AT5G11730, AT5G11750, AT5G11840, AT5G11850, AT5G11970, AT5G12010, AT5G12100, AT5G12150, AT5G12280, AT5G12470, AT5G12850,
AT5G12970, AT5G13030, AT5G13090, AT5G13240, AT5G13500, AT5G13520, AT5G13660, AT5G13720, AT5G13770, AT5G14050, AT5G14080, AT5G14260, AT5G14330, AT5G14430, AT5G14500, AT5G14560, AT5G14600, AT5G14850, AT5G14880, AT5G15030, AT5G15175, AT5G15180, AT5G15390, AT5G15660, AT5G15940,
AT5G15948, AT5G15950, AT5G16070, AT5G16090, AT5G16110, AT5G16130, AT5G16410, AT5G16420, AT5G16430, AT5G16453, AT5G16460, AT5G16470, AT5G16590, AT5G16610, AT5G16680, AT5G16700, AT5G16740, AT5G16870, AT5G16880, AT5G16890, AT5G16940, AT5G16950, AT5G17140, AT5G17262, AT5G17340,
AT5G17350, AT5G17360, AT5G17440, AT5G17650, AT5G17720, AT5G17740, AT5G17795, AT5G18190, AT5G18250, AT5G18360, AT5G18362, AT5G18470, AT5G18540, AT5G18550, AT5G18630, AT5G18730, AT5G18750, AT5G18760, AT5G18770, AT5G18910, AT5G18920, AT5G18970, AT5G19025, AT5G19095, AT5G19340,
AT5G19420, AT5G19430, AT5G19640, AT5G19800, AT5G19840, AT5G19900, AT5G20090, AT5G20160, AT5G20170, AT5G20180, AT5G20190, AT5G20310, AT5G20447, AT5G20670, AT5G20736, AT5G20790, AT5G20870, AT5G20885, AT5G21080, AT5G21090, AT5G21910, AT5G21950, AT5G22140, AT5G22150, AT5G22390,
AT5G22480, AT5G22600, AT5G22610, AT5G22780, AT5G22890, AT5G23170, AT5G23490, AT5G23540, AT5G23590, AT5G23600, AT5G23640, AT5G23650, AT5G23840, AT5G23850, AT5G23900, AT5G23903, AT5G24050, AT5G24180, AT5G24260, AT5G24316, AT5G24350, AT5G24460, AT5G24740, AT5G24810, AT5G24820,
AT5G24830, AT5G24940, AT5G25080, AT5G25290, AT5G25300, AT5G25330, AT5G25410, AT5G25475, AT5G25580, AT5G25625, AT5G25640, AT5G25750, AT5G25850, AT5G25920, AT5G25930, AT5G25940, AT5G26190, AT5G26250, AT5G26290, AT5G26610, AT5G26720, AT5G26730, AT5G26800, AT5G26840, AT5G26990,
AT5G27290, AT5G27300, AT5G27530, AT5G27770, AT5G28000, AT5G28150, AT5G28300, AT5G28320, AT5G28442, AT5G28690, AT5G32450, AT5G32613, AT5G33300, AT5G33370, AT5G34780, AT5G35110, AT5G35230, AT5G35320, AT5G35430, AT5G35460, AT5G35475, AT5G35690, AT5G35695, AT5G35698, AT5G35740,
AT5G35950, AT5G36100, AT5G36190, AT5G36228, AT5G36230, AT5G37010, AT5G37030, AT5G37270, AT5G37400, AT5G37410, AT5G37420, AT5G37430, AT5G37460, AT5G37470, AT5G37478, AT5G37570, AT5G37620, AT5G37667, AT5G37670, AT5G37790, AT5G37890, AT5G37920, AT5G37930, AT5G37960, AT5G38030,
AT5G38155, AT5G38160, AT5G38180, AT5G38270, AT5G38378, AT5G38390, AT5G38396, AT5G38400, AT5G38570, AT5G38580, AT5G38700, AT5G38750, AT5G38820, AT5G38890, AT5G39020, AT5G39030, AT5G39240, AT5G39250, AT5G39380, AT5G39390, AT5G39410, AT5G39430, AT5G39471, AT5G39600, AT5G39865,
AT5G39910, AT5G40020, AT5G40070, AT5G40270, AT5G40310, AT5G40320, AT5G40382, AT5G40400, AT5G40470, AT5G40520, AT5G40530, AT5G40700, AT5G40790, AT5G40810, AT5G40830, AT5G40847, AT5G40855, AT5G40860, AT5G40910, AT5G41110, AT5G41120, AT5G41190, AT5G41320, AT5G41380, AT5G41430,
AT5G41510, AT5G41530, AT5G41550, AT5G41560, AT5G41605, AT5G41612, AT5G41614, AT5G41670, AT5G41675, AT5G41680, AT5G41850, AT5G41860, AT5G41970, AT5G42146, AT5G42150, AT5G42170, AT5G42290, AT5G42370, AT5G42450, AT5G42610, AT5G42655, AT5G42740, AT5G42770, AT5G42825, AT5G42840,
AT5G42860, AT5G42965, AT5G43175, AT5G43200, AT5G43210, AT5G43211, AT5G43450, AT5G43455, AT5G43460, AT5G43590, AT5G43670, AT5G43725, AT5G43950, AT5G44040, AT5G44050, AT5G44060, AT5G44065, AT5G44283, AT5G44286, AT5G44300, AT5G44310, AT5G44320, AT5G44330, AT5G44350, AT5G44470,
AT5G44520, AT5G44530, AT5G44562, AT5G44690, AT5G44705, AT5G44720, AT5G44970, AT5G44973, AT5G45020, AT5G45230, AT5G45240, AT5G45275, AT5G45280, AT5G45350, AT5G45410, AT5G45428, AT5G45430, AT5G45480, AT5G45490, AT5G45530, AT5G45560, AT5G45640, AT5G45730, AT5G45840, AT5G45850,
AT5G46020, AT5G46060, AT5G46130, AT5G46140, AT5G46160, AT5G46230, AT5G46660, AT5G46770, AT5G46810, AT5G46871, AT5G46980, AT5G47050, AT5G47130, AT5G47190, AT5G47210, AT5G47380, AT5G47430, AT5G47435, AT5G47490, AT5G47700, AT5G47710, AT5G47740, AT5G47860, AT5G47890, AT5G47900,
AT5G47970, AT5G47980, AT5G48060, AT5G48270, AT5G48360, AT5G48412, AT5G48440, AT5G48590, AT5G48690, AT5G48760, AT5G48775, AT5G48800, AT5G48960, AT5G49200, AT5G49210, AT5G49320, AT5G49470, AT5G49530, AT5G49640, AT5G49690, AT5G50060, AT5G50120, AT5G50136, AT5G50140, AT5G50150,
AT5G50170, AT5G50270, AT5G50350, AT5G50360, AT5G50361, AT5G50420, AT5G50423, AT5G50760, AT5G50940, AT5G50990, AT5G51110, AT5G51170, AT5G51260, AT5G51270, AT5G51490, AT5G51580, AT5G51590, AT5G51610, AT5G51730, AT5G51740, AT5G51780, AT5G51795, AT5G51800, AT5G51880, AT5G51890,
AT5G51920, AT5G51950, AT5G52270, AT5G52420, AT5G52550, AT5G52552, AT5G52580, AT5G52882, AT5G52890, AT5G53020, AT5G53045, AT5G53048, AT5G53140, AT5G53205, AT5G53220, AT5G53310, AT5G53360, AT5G53420, AT5G53440, AT5G53451, AT5G53592, AT5G53750, AT5G53770, AT5G53830, AT5G53850,
AT5G53910, AT5G53930, AT5G54010, AT5G54090, AT5G54095, AT5G54100, AT5G54130, AT5G54210, AT5G54340, AT5G54375, AT5G54580, AT5G54630, AT5G54660, AT5G54700, AT5G54790, AT5G54820, AT5G54890, AT5G54910, AT5G54920, AT5G54940, AT5G54990, AT5G55050, AT5G55210, AT5G55270, AT5G55510,
AT5G55570, AT5G55580, AT5G55690, AT5G55830, AT5G55980, AT5G56120, AT5G56240, AT5G56325, AT5G56410, AT5G56440, AT5G56452, AT5G56530, AT5G56570, AT5G56670, AT5G56710, AT5G56730, AT5G56790, AT5G56890, AT5G56920, AT5G56940, AT5G57200, AT5G57210, AT5G57230, AT5G57310, AT5G57330,
AT5G57340, AT5G57400, AT5G57480, AT5G57640, AT5G57700, AT5G57710, AT5G57750, AT5G57885, AT5G58020, AT5G58030, AT5G58330, AT5G58340, AT5G58595, AT5G58660, AT5G58880, AT5G58900, AT5G58950, AT5G59270, AT5G59305, AT5G59450, AT5G59460, AT5G59480, AT5G59600, AT5G59610, AT5G59740,
AT5G59850, AT5G59860, AT5G59940, AT5G59990, AT5G60080, AT5G60090, AT5G60240, AT5G60250, AT5G60390, AT5G60430, AT5G60590, AT5G60680, AT5G60700, AT5G60760, AT5G60805, AT5G60940, AT5G60963, AT5G60964, AT5G61100, AT5G61260, AT5G61310, AT5G61340, AT5G61360, AT5G61390, AT5G61400,
AT5G61445, AT5G61540, AT5G61570, AT5G61710, AT5G61940, AT5G61970, AT5G61990, AT5G62140, AT5G62240, AT5G62560, AT5G62570, AT5G62576, AT5G62620, AT5G62730, AT5G62820, AT5G62830, AT5G62840, AT5G62890, AT5G62900, AT5G62970, AT5G62998, AT5G63063, AT5G63070, AT5G63120, AT5G63130,
AT5G63168, AT5G63170, AT5G63190, AT5G63350, AT5G63410, AT5G63490, AT5G63700, AT5G63710, AT5G63940, AT5G64090, AT5G64170, AT5G64180, AT5G64190, AT5G64270, AT5G64320, AT5G64395, AT5G64400, AT5G64480, AT5G64500, AT5G64505, AT5G64572, AT5G64670, AT5G64690, AT5G64710, AT5G64735,
AT5G64870, AT5G64880, AT5G64970, AT5G65030, AT5G65166, AT5G65290, AT5G65445, AT5G65480, AT5G65495, AT5G65615, AT5G65660, AT5G65685, AT5G65900, AT5G65910, AT5G66000, AT5G66050, AT5G66052, AT5G66070, AT5G66290, AT5G66330, AT5G66340, AT5G66530, AT5G66535, AT5G66817, AT5G66820,
AT5G66970, AT5G67050, AT5G67150, AT5G67170, AT5G67265, AT5G67385, AT5G67390, AT5G67490, AT5G67510, AT5G67540, AT5G67550, AT5G67610, AtATG18a, ATBCAT-5, ATBET12, ATC, ATCES1, ATCRT1, ATCS, ATCSLA09, ATG18C, ATG3, ATG8B, ATG8F, ATGSTF13,
ATHXK4, AtIPCS3, ATJ6, ATK4, ATL2, ATL3, ATL8, ATM1, ATML1, ATMRK1, ATMYC1, ATP-PRT1, ATR, ATRZ-1A, ATS2, ATSAC1B, ATSERAT3;1, ATSK12, ATSPO11-1, ATSPS4F, ATSUV3, ATSYTF, ATTPS6, ATTRX4, ATU2AF65A,
ATX2, AUF1, AXR3, AZG1, B ALPHA, BAG1, BAG7, BAM1, BAP2, BBC1, BBX12, BBX27, BBX29, BCAT-2, BCAT7, BETA-OHASE 2, BFN1, BFT, BG5, BGAL2, BGLU11, BGLU35, BGLU41, BGLU44, bHLH121,
bHLH34, bHLH38, bHLH39, BIG, BIO1, BIP2, BKI1, BLH3, BLH4, BME3, BMY3, BOR1, BOU, BPM2, BPS2, BRG1, BRL3, BS1, BS14A, BSMT1, BT3, BT5, BUB3.1, BXL2, bZIP23,
BZIP28, BZIP34, bZIP44, bZIP5, bZIP52, BZIP53, bZIP6, BZIP60, BZO2H1, c-NAD-MDH1, c-NAD-MDH3, C/VIF2, CAD1, CAF1, CAM5, CAN, CARA, CaS, CAT3, CAT5, CAT6, CAX7, CB5-A, CB5-D, CB5-E,
CBL1, CBL2, CBL5, CCA1, CCD8, CCH, CCT, CCX4, CDC20.1, CDC48, CDC48B, CDC48C, CDC6, CDF3, CDG1, CDKB2;2, CDS2, CDS5, CDT1B, CEF, CEN2, CEP3, CER4, CERK1, CF9,
CHL, CHLM, CHR17, chr31, CHUP1, CHX19, CHX23, CHX3, CHX4, CHX6A, CIB5, CID9, CINV1, CIP1, CIP4.1, CIPK15, CIPK19, CIPK20, CIPK7, CIPK9, CJD1, CK1, CKA1, CKB3, CKI1,
ckl12, CKL13, CKX5, CLASP, CLE2, CLH2, CLL2, CLPB3, CLPR1, CLPR4, CLPS3, CLT3, CLV2, CML30, CMPG2, CNGC10, CNGC13, CNGC18, CNGC5, CNX2, COBL11, COBL6, COP1, COR15A, COX10,
COX15, CP1, CP12-3, CP33, CPI1, CPK14, CPK17, CPK21, CPK26, CPK27, CPK31, CPR1, CPSF160, CPSUFE, cPT1, cPT5, CR88, CRCK1, CRCK3, CRD1, CRF1, CRF3, CRF4, CRF5, CRF8,
CRK10, CRK25, CRK3, CRK40, CRK42, CRR2, CRT1a, CRTISO, CRY1, CSD3, CSDP1, CSLA11, CSLC6, CSLD4, CSLD6, CSLG2, CSP41A, CTEXP, CTL2, CUL1, CUTA, CWINV5, CXE13, CXE17, CXE5,
CYC1BAT, CYCB2;1, CYCB2;2, CYCB2;3, CYCD3;2, CYCD6;1, CYCP1;1, CYCP4;2, CYP51G1, CYP704A2, CYP705A18, CYP705A23, CYP705A3, CYP705A6, CYP705A8, CYP709B1, CYP712A1, CYP716A1, CYP716A2, CYP71A27, CYP71B25, CYP71B28, CYP71B4, CYP71B6, CYP72A10,
CYP72A9, CYP735A2, CYP76C7, CYP77A6, CYP78A10, CYP79C1, CYP79F1, CYP79F2, CYP81D3, CYP86A2, CYP86B1, CYP86C2, CYP89A3, CYP91A2, CYP93D1, CYP94B1, CYP94C1, CYP96A14P, CYP96A2, CYP96A8, CYS1, CYSA, CYSB, CYSD1, CYTC-1,
D6PKL2, DA1, DAR2, DAR4, DCP1, DCP5-L, DEG15, DELTA-OAT, DER1, DEX1, DFO, DGAT2, DGD1, DGD2, DGK3, DGK4, DGK5, DGL1, DHNAT1, DHS, DIN4, DiT1, DL1E, DMC1, DNF,
DOF2.4, DOT5, DPL1, DPMS3, DRD1, DREB1A, DREB26, DREB2B, DRIP2, DRL1, DRS1, DSEL, DSS1(V), DUF7, DUR3, DUT1, DWA1, DXR, DYT1, E1 ALPHA, E12A11, E2F3, EB1B, ECA1, ECA4,
ECR1, ECS1, ECT1, ECT5, ECT6, ECT7, ECT8, EDA1, EDA18, EDA30, EDA39, EDA6, EDM2, EDR1, EDR2, EEL, EGL3, EGY2, EICBP.B, EIF2 ALPHA, EIF3C, EIF4A1, EIF4B1, EIF4B2, EIR1,
ELF3, ELF4, ELF4-L1, ELF4-L2, ELF4-L3, ELF4-L4, ELF5A-3, ELIP1, ELO1, EMB1075, emb1129, emb1187, EMB1586, EMB1789, EMB1873, EMB2107, emb2170, emb2171, EMB2217, EMB2247, EMB2296, emb2394, emb2410, emb2411, EMB2765,
EMB2768, EMB2799, EMB2804, EMB3123, EMB3131, EMB3141, EME1B, EML1, EML3, ENDO4, ENO1, ENODL10, ENODL16, ENODL2, ENODL22, ENODL5, ENODL6, ENODL9, ENP, ENT7, EPF2, EPR1, EPS1, ER, ERA1,
ERD3, ERD5, ERF1, ERF1-1, ERF15, ERG28, ESP, ETFBETA, ETO1, ETP1, EXL5, EXO70B2, EXO70G1, EXO70H2, EXO84B, EXPA14, EXPA2, EXPA8, EXPB1, EXPB3, FAAH, FAC19, FACE2, FAD2, FAD6,
FAD7, FADA, FAF1, FAH1, FAP2, FAS1, FBA2, FBA5, FBA8, FBD1, FBS3, FC2, FD, FD4, FDM1, Fes1A, FEZ, FH, FHL, FIE, FIM5, FIP1[V], FIP2, FKBP12, FKBP15-1,
FLA1, FLA12, FLA18, FLA20, FLA9, FLD, FLP1, FMN/FHY, FMO, FMO GS-OX2, FMO GS-OX4, FMO GS-OX5, FNR2, FPF1, FRB1, FRD3, FRL1, FRO6, FRS7, FSD3, FTIP1, FTRA2, FTSH12, FUM1, FUS9,
FWA, FYPP3, G6PD2, G6PD4, G6PD5, GA2OX4, GA2OX7, GAD2, GAD4, GAE3, GAI, GalAK, GALK, GAMMA CAL2, GAMMA-VPE, GAPC1, GAPC2, GAS41, GATA10, GATA14, GATA15, GATA19, GATA20, GATA29, GATA5,
GATA6, GATL3, GATL5, GATL6, GAUT12, GAUT13, GB2, GBF3, GC1, GC4, GCL1, GCP2, GDC1, GDH2, GDH3, GDPD2, GDPD3, GDPD5, GDPD6, GDU6, GDU7, GER1, GEX1, GEX3, GFAT,
GGP3, GGPS6, GGT1, GGT4, GH3.3, GH9A1, GH9A3, GH9B11, GH9B13, GID1A, GIL1, GK-1, GLB3, GlcNAc1pUT1, GLE1, GLIP2, GLIP3, GLIP6, GLN1;4, GLR1.3, GLR1.4, GLR2.9, GLR3.3, GLR3.4, GLU1,
GLU2, GMI1, GolS10, GolS3, GolS5, GONST1, GPCR, GPP1, GPS1, GPX6, GR-RBP5, GRF11, GRF6, GRF7, GRF9, GRIK1, GRP14, GRP2B, GRP4, GRX480, GS1, GSK1, GSL1, GSR 1, GSR2,
GSTF10, GSTF3, GSTF5, GSTL1, GSTL2, GSTU20, GSTZ2, GulLO2, GUN5, GUS1, GUS2, GXM2, GYRA, HAB1, HAE, HAG1, HAK5, HAM1, HAM4, HAP8, HAT2, HAT3.1, HB-7, HB2, HB22,
HB52, HBP5, HCC2, HCF153, HCF244, HD2B, HDG1, HDR, HEB1, HEB2, HEMA2, HEMB1, HEMC, HESO1, HEXO2, HHP2, HHP4, HIK, HIR2, HKT1, HMA1, HMA2, HMG, HMG2, HMGB1,
HMGB3, HMGB4, HMT-1, HMT2, HOL1, HOL3, HPL1, HPR3, HR1, HRGP1, HRS1, HSA32, HSBP, HSFA1E, HSFB4, HSI2, HST, HTA10, HTA7, HTA8, HTB11, HTR12, HVA22E, HVA22F, HVA22J,
HYP1, HYR1, IAA11, IAA19, IAR4, IBS1, IDD12, IDD14, IDH2, IGPD, ILL1, ILL6, ILR2, IMD3, IMPA-2, IMPA-4, IMPA-7, IMPL1, IMS1, IMS2, INDH, INH3, INO, INT1, INT4,
iPGAM1, IPK2a, IPS1, IPT3, IQD24, IQD26, IREG1, IRT1, ISA3, ITPK1, ITPK4, IWS1, J11, J8, JAG, JAL22, JAX1, JAZ3, JMJ18, KAI2, KAK, KAN3, KCO6, KCS1, KCS11,
KCS12, KCS13, KCS16, KEG, KEU, KIN10, KINESIN-13A, KIWI, KNAT3, KNAT5, KP1, KPL, KUP10, KUP11, KUP3, LAC13, LACS4, LAF1, LAS, LATE, LAX1, LAX2, LBD10, LBD14, LBD28,
LBD35, LBD38, LBD5, LBD7, LBD8, LCB2, LCBK2, LCD1, LCR10, LCR17, LCR30, LCR33, LCR37, LCR49, LCR55, LCR56, LCR60, LCR62, LCR68, LCR75, LCR81, LEA18, LEC1, LecRK-I.9, LECRKA4.1,
LEJ1, LEW1, LFR, LFY, LGT5, LGT8, LHCA1, LHCA4, LHCB4.1, LHT1, LHT2, LHY, LIF2, LIL3:2, LIN2, LINC4, LIS, LKP2, LLG2, LNG1, LOG1, LOG2, LOH1, LON2, LOS2,
LOS4, LOX1, LOX4, LOX5, LPA66, LPPepsilon1, LPPepsilon2, LpxD2, LRL3, LRX2, LST8-1, LST8-2, LTA2, LTI78, LUP1, LURE1.1, LURE1.3, LYM1, LYM3, LZF1, MAB1, MAC5A, MAG1, MAKR5, MAM1,
MAMI, maMYB, MAP1C, MAP65-7, MAP65-9, MAPKKK13, MAPKKK14, MAPKKK19, MAPKKK20, MAPKKK21, MBD02, MBD10, MBF1A, MBF1C, MBR1, MC1, MC2, MC3, MC7, MC9, MCC1, MCD1, MCM10, MCM3, MCT1,
MEB1, MEB2, MED21, MEE13, MEE25, MEE26, MEE3, MEE39, MEE49, MEE51, MEE56, MEF20, MEF29, MEF3, MENG, MES16, MET1, MGD2, MGDC, MGE1, MGP4, MGT2, MGT4, MGT9, Mik,
MIOX5, MIR156a, MIR156b, MIR156e, MIR156g, MIR157a, MIR157c, MIR158a, MIR159c, MIR162a, MIR166c, MIR166d, MIR168a, MIR169b, MIR169d, MIR169e, MIR169f, MIR169g, MIR169h, MIR169i, MIR169j, MIR169k, MIR169l, MIR169m, MIR169n,
MIR171a, MIR172d, MIR173, MIR2111a, MIR394b, MIR395a, MIR395b, MIR395c, MIR395e, MIR395f, MIR398a, MIR399a, MIR399c, MIR399d, MIR399e, MIR403, MIR472, MIR776, MIR778, MIR826a, MIR827, MIR833a, MIR835, MIR837, MIR847,
MIR850, MIR858a, MIR863, MIR870, ML3, ML5, MLP34, MORF4, MOT1, MPK18, MPK2, MPK3, MPPBETA, MPS1, MRL7, MRLK, MRU1, MS1, MS2, mSFC1, MSL2, MSRB1, MSRB2, MSRB3, MSS1,
MSS3, MT1B, MT3, mtACP2, MTM2, MTN1, MTPB1, MTR4, MUB1, MUB2, MUB6, MUM4, MUTE, MYB0, MYB114, MYB118, MYB119, MYB12, MYB121, MYB2, MYB22, MYB28, MYB31, MYB39, MYB41,
MYB51, MYB56, MYB62, MYB80, MYB84, MYB88, MYR1, MYR2, NAC006, NAC045, NAC048, NAC075, NAC086, NAC102, NADK1, NADK2, NAGS1, NAGS2, NAI2, NAKR1, NAKR2, NAM, NAMT1, NAP, NAP57,
NAS2, NAS3, NCED6, NDA2, NDB2, NDB4, NDC1, NdhO, NDPK1, NEDD1, NET1B, NET2C, NET3C, NF-YA3, NF-YA4, NF-YA5, NF-YA6, NF-YA7, NF-YA9, NF-YB11, NF-YB12, NF-YB3, NF-YC12, NF-YC13, NF-YC3,
NF-YC9, NFD4, NFU1, NFXL1, NG1, NGA2, NGA3, NHL8, NHX1, NHX4, NIH, NIP6;1, NIT1, NIT4, NLP1, NLP7, NMNAT, NOI, NOXY2, NP2, NPC4, NPQ7, NPR1, NPR3, NPSN13,
NPX1, NPY2, NRAMP2, NRAMP3, NRAMP5, NRP1, NRPB10, NRPB6A, NRPB8A, NRPB9B, NRPE3B, NRS/ER, NRT1.5, NRT1.6, NRT1.7, NRT1.8, NRT1.9, NRT2.2, NRT2.4, NTL, NTMC2T4, NTRB, NTT1, NUA, NUDT12,
NUDT4, NUDT7, NUDT8, NUDX23, OASC, OCT6, OEP16-3, OEP37, OFP5, OPR2, OPS, OPT1, OPT2, OPT4, OPT9, ORC2, ORC3, ORC4, ORG1, ORP1A, OSB3, OTP43, OTP81, OTP82, PAB6,
PAE2, PAF1, PAG1, PAH1, PAL4, PAO1, PAP10, PAP11, PAP14, PAP15, PAP17, PAP18, PAP19, PAP20, PAP21, PAP24, PAP25, PAP28, PAP5, PAP6, PAPS2, PAPS3, PARG2, PATL1, PATL2,
PBD2, PBL1, PBP1, pBRP2, PCL1, PCME, PCN, PCNA1, PCR11, PCS2, PDAT, PDCB5, PDF1A, PDLP3, PECT1, PEI1, PELPK1, PEN1, PEN3, PEPC1, PEPKR1, PEPR1, PEPR2, PERK8, PEX11D,
PEX3, PEX3-1, PEX7, PFA-DSP1, PFA-DSP2, PFA-DSP3, PFA-DSP4, PFA-DSP5, PFD1, PFK5, PFK7, PFT1, PGDH, PGIP2, PGK, PGL2, PGM, PGM2, PGM3, PGP1, PGR5-LIKE A, PGSIP2, PGSIP3, PHB3, PHB5,
PHIP1, PHO2, Phox3, PHP, PHR1, PHT1;1, PHT1;4, PHT1;5, PHT1;6, PHT3;1, PHT3;3, PHT4;1, PHT4;2, PHT4;3, PHYC, PHYE, PI-4KBETA1, PI4K GAMMA 7, PIA1, PIMT1, PIN1AT, PIN4, PIN8, PIP2;4, PIP5K1,
PIPK11, PIRL6, PK1, PKS1, PLA2-BETA, PLAT1, PLAT3, PLC2, PLC5, PLDALPHA2, PLDALPHA3, PLDEPSILON, PLDP2, PLE, PM-ANT, PMAT1, PMD1, PME1, PME2, PME3, PMEI5, PMI15, PMSR3, PNC2, PNP-A,
POM1, PP2-A1, PP2-A10, PP2-A2, PP2-A9, PP2-B1, PP2-B11, PP2A-1, PP2A-2, PP2C5, PP2C74, PP2CG1, PPa2, PPa4, PPAN, PPC2, PPC3, PPCK1, PPCK2, PPD1, PPD5, PPX1, PQL3, PR4, PR5K,
PRA1.A1, PRA1.A2, PRA1.B4, PRA1.F4, PRA1.G1, PRA7, PRH75, PRK, PRL, PRMT1A, PRORP1, PROT1, PROT2, PRR3, PRR9, PRS, PRS2, PRXCB, PRXQ, PRXR1, PS2, PSAD-2, PSAG, PSBO2, PSD1,
PSD2, PSK2, PSRP5, PTAC18, PTEN1, PTF1, PTI1-4, PTP1, PTR2, PUB17, PUB22, PUB23, PUB39, PUB4, PUM18, PUM3, PUM4, PUP14, PUP4, PUP9, PUT2, PUT4, PWP2, PYL1, PYL7,
QKY, QQT1, QS, RAB11c, RAB1A, RAB28, RAB7A, RABA1b, RABA3, RABA4C, RABA5b, RABB1C, RABG3A, RABG3c, RACK1B_AT, RAD23A, RALFL11, RALFL17, RALFL2, RALFL31, RANGAP1, RAP, RAP2.10, RAP2.11, RAP2.2,
RAP74, RAV2, RBCS3B, RbcX2, RBL1, RBL10, RBP47B, RBR1, RD28, RDH2, RDM1, RDR2, RDR6, REM1, REM22, REME1, RER1B, RGA1, RGF3, RGL1, RGLG4, RGP4, RHA1B, RHB1A, RHD1,
RHD4, RHF2A, RHL2, RHM3, RHS12, RHS19, RIBA3, RIC1, RIC10, RIC5, RIC6, RID2, RIN4, RING, RING1A, RIP5, RIPK, RKD5, RKF3, RL1, RL2, RL3, RL5, RLF, RLK,
RLK1, RLK4, RLK902, RLP16, RLP27, RLP29, RLP3, RLP36, RLP4, RLP40, RLP41, RLP45, RLP50, RLP55, RMV1, RNR1, RNS1, RNS2, ROC1, ROC5, ROD1, ROPGEF14, ROPGEF2, ROPGEF8, ROPGEF9,
ROS4, ROXY2, RPA, RPA1A, RPA32B, RPF2, RPK1, RPL23AB, RPL27AB, RPL3P, RPS10B, rps15ab, RPS15AD, RPS2, RPS5A, RR1, RR10, RR12, RR16, RR22, RRC1, RRP4, RSH2, RSL2, RSW10,
RTFL12, RTFL3, RTFL4, RTFL8, RTH, RTL1, RTM1, RTM3, RVE2, RVE8, RWA2, S6K2, SAB, SAD2, SAG12, SAG13, SAG18, SAG20, SAL2, SAMDC, SAR1, SARA1A, SAUL1, SAUR27, SAUR28,
SAUR29, SBH1, SBPASE, SBT1.3, SBT4.12, SC35, SCA3, SCAR2, SCE1, SCL14, SCL33, SCL5, SCL8, SCPL12, scpl18, scpl21, scpl23, scpl29, scpl35, scpl37, SCPL43, SCPL49, SCRL22, SCRL23, SCRL3,
SCRL4, SDE5, SDG40, SDH2-3, SDH7, SDP1, SDP1-LIKE, SDP6, SDR4, SDT, SEC1A, SEC22, SEN2, SEOR1, SEP2, SEP4, SFP2, SGP1, SGP2, SGR2, SGT, SHA, SHA1, SHL1, SHM3,
SIG4, SIGC, SIGE, SIM, SIP1, SIP1;2, SIR, SIRANBP, SIZ1, SK14, SK2, SK32, SK41, SKIP4, SKP2A, SKP2B, SKS1, sks15, sks3, SLAH4, SLD2, SLG1, SLP1, SLY2, SmD3,
SMP2, SMT1, SMT2, SMU1, SMZ, SNC4, SNF7.1, SNL3, SNL5, SNL6, SNOR30, SNRK2.10, SNRK2.2, SNRK2.3, SNRK2.7, SNX2b, SNZ, SOB3, SOB5, SOM, SOS1, SOT12, SOT17, SP1L4, SPA2,
SPD1, SPL1, SPL14, SPL2, SPP, SPP2, SPPA, SPPL2, SPR1, SPS1F, SPS2F, SPX1, SPX2, SPX3, SPX4, SQD2, SQE2, SQS1, SR1, SR30, SRC2, SRF2, SRF3, SRG3, SRO3,
SRS2, SRS3, SS1, SS2, SS3, SSL1, SSP, SSP4b, ST2A, STH, STIPL1, STO, STP12, STP7, STT3A, STY17, STZ, SUB, SUC2, SUFE2, SULTR3;4, SUMM2, SUMO1, SUS3, SUT2,
SUVH1, SUVH2, SUVH3, SUVH6, SUVR2, SVL4, SWA1, SWAP70, SWEET1, SWEET13, SYD, SYNC1, SYP124, SYP23, SYP41, SYP42, SYP61, SYP72, SYP81, SYTA, SYTC, TAAC, TAF4B, TAF7, TAFII15,
TAG1, TAO1, TAS1A, TAS1C, TBL18, TBL2, TBL23, TBL26, TBL27, TBL3, TBL35, TBL42, TBL45, TBL6, TBL8, TBP1, TCP1, TCP10, TCP2, TCP4, TDP1, TDX, TED4, TED7, TET10,
TET2, TET6, TGA1, TGA3, TGG2, TH7, THA2, THAS1, THH1, THM1, THO1, TIC21, Tic62, TIF3C2, TIFY7, TIM23-2, TIM44-2, TIN1, TIP1, TIP1;3, TLP9, TMN6, TMT2, TMT3, TNO1,
TOC120, TOC132, TOC33, TOP3A, TOPII, TOPP3, TOPP6, TOR, TOZ, TPI, TPP, TPPC, TPPH, TPR15, TPR3, TPR6, TPS12, TPS5, TPX2, TRB3, TRFL1, TRH1, TRIP-1, TRM11, TRM14,
TRM23, TRM24, TRM25, TRM26, TRM34, TRM4, TRM82, TRM9, TRN1, TROL, TRP1, TRX3, TT1, TT10, TT7, TTA1, TTL, TTL2, TTN10, TTN5, TUA2, TUB2, TUB9, TXR1, U12,
U2.2, U2AF35B, U2B'', U4.2, U6-1, U60.2F, U6acat, UAH, UBA 2, UBC11, UBC17, UBC18, UBC30, UBC34, UBC5, UBC6, UBP14, UBP17, UBP19, UBP2, UBP22, UBP8, UBQ13, UBQ3, UBQ7,
UCH1, UCH3, UCL1, UFD1, UGE5, UGLYAH, UGP1, UGT71B1, UGT71C2, UGT72E2, UGT73B5, UGT73D1, UGT74F2, UGT76D1, UGT76E11, UGT78D2, UGT84A2, UGT84A3, UGT84B2, UK/UPRT1, UKL2, UMAMIT10, UMAMIT11, UMAMIT17, UMAMIT19,
UMAMIT23, UMAMIT24, UMAMIT29, UMAMIT31, UMAMIT33, UMAMIT38, UMAMIT4, UMAMIT45, UMAMIT8, UNE11, UNG, UPF3, UPL6, UPM1, UPS1, UPS5, URE, UREG, USP, UTR1, UTr7, UXS5, UXS6, VAB1, VAMP714,
VAMP723, VAMP728, VAP27-1, VAR1, VATG3, VDAC1, VDAC2, VDAC5, VDD, VEL1, VEL3, VHA-A1, VIM5, VLN2, VLN3, VLN5, VND1, VPS15, VPS20.1, VPS26B, VPS28-2, VPS60.2, VPS9B, VRN2, VRN5,
VSP2, VSR5, VTC4, WDR55, WEE1, WIH1, WIP1, WNK5, WR3, WRKY12, WRKY22, WRKY29, WRKY31, WRKY32, WRKY33, WRKY46, WRKY53, WRKY55, WRKY57, WRKY64, WRKY67, WRKY9, WTF1, WYR, XBAT35,
XERICO, XF1, XGD1, XIB, XID, XIG, XLG3, XPL1, XRCC2, XT2, XTH10, XTH12, XTH13, XTH14, XTH19, XTH24, XTH25, XTH28, XYL4, XYLT, XYP1, XYP2, YKT61, YSL1, YSL2,
YSL4, YSL7, YUC1, YUC10, YUC2, YUC5, YUC6, YUC9, ZAT, ZAT7, ZF2, ZFHD1, ZFN3, ZIF1, ZIM, ZIP5, ZIP8, ZPR1, ZPR2, ZPR3, ZW18
